# renal phosphate ion absorption

Organism: Bos taurus
Source: Gene Ontology annotations
Aspect: biological process
Evidence codes: IEA electronic annotation

A renal system process in which phosphate ions are taken up from the collecting ducts and proximal and distal loops of the nephron. In non-mammalian species, absorption may occur in related structures.

Genes annotated directly (1):
- NHERF1 (NHERF family PDZ scaffold protein 1): involved in, IEA

Identifier: GO:0097291
Synonyms: renal phosphate absorption
Parent terms: is a renal absorption
